Organism: Homo sapiens
Source: Harmonizome dataset GO Biological Process Annotations 2015
Set type: biological process

Genes (12):
NCBP2 IWS1 NUP153 TPR KHDRBS1 SUPT6H ADORA1 THOC5 ZC3H3 RIPK1 NUDT4 SETD2

Set: regulation of nucleobase-containing compound transport
Any process that modulates the frequency, rate or extent of the directed movement of nucleobases, nucleosides, nucleotides and nucleic acids, into, out of or within a cell, or between cells, by means of some agent such as a transporter or pore. (Gene Ontology, GO_0032239)
Link: http://amigo.geneontology.org/amigo/term/GO:0032239
